Organism: Homo sapiens
Source: miEAA, GO Annotations indirect mature

microRNAs (33):
- hsa-miR-4685-3p
- hsa-miR-6875-3p
- hsa-miR-6849-3p
- hsa-miR-652-5p
- hsa-miR-96-5p
- hsa-miR-186-5p
- hsa-miR-6867-3p
- hsa-miR-1237-3p
- hsa-miR-4641
- hsa-miR-7113-3p
- hsa-miR-6512-3p
- hsa-miR-1255b-5p
- hsa-miR-6832-3p
- hsa-miR-1255a
- hsa-miR-5586-5p
- hsa-miR-4659b-3p
- hsa-miR-335-5p
- hsa-miR-204-5p
- hsa-miR-629-3p
- hsa-miR-2113
- hsa-miR-6835-3p
- hsa-miR-5010-3p
- hsa-miR-6744-5p
- hsa-miR-4659a-3p
- hsa-miR-4713-5p
- hsa-miR-1248
- hsa-miR-500a-5p
- hsa-miR-758-3p
- hsa-miR-4287
- hsa-miR-6720-5p
- hsa-miR-211-5p
- hsa-miR-4469
- hsa-miR-6868-3p

microRNA set: perisynaptic space (GO:0099544)
